Gene list: abnormal thoracic vertebrae morphology
Species: Mus musculus (genes given as human orthologs)
Database: Harmonizome dataset MPO Gene-Phenotype Associations
Description: any structural anomaly of any or all of the thirteen bony segments of the spine located anterior to the lumbar vertebrae and posterior to the cervical vertebrae (Mammalian Phenotype Ontology, MP_0003047)
Link: http://www.informatics.jax.org/searches/Phat.cgi?id=MP:0003047
Set type: phenotype
Association: gene-phenotype associations from phenotyping studies of knockout mice
Measurement: association by various assays depending on phenotype

Genes (93):
SUZ12, COMMD3-BMI1, TASP1, GDF11, DLL3, PSIP1, ASXL2, LTBP3, KDM7A, NDRG2, RARG, DCHS1, WFIKKN1, TAPT1, MLLT3, RAI1, AXIN1, HOXB8, PTK7, DVL2, PRRX1, OAS1, BMP4, DNMT3B, BTG2,
HOXA11, CDX1, MESP2, NACC1, ZC3HC1, NKX3-2, PAX1, HELLS, FSHR, RNF2, RPL38, SUMF1, NPR3, NDC1, PDGFRA, PPP5C, LFNG, SMARCAD1, HOXD8, PGAP1, LMNB1, KY, HOXC4, DMRT2, RARA,
DSCC1, MTF2, TBX6, PCGF2, HOXB6, BMP5, KMT2A, HOXB5, MYF5, CHRD, ROR2, TERT, ACVR2B, TWSG1, TBX18, E2F6, TBX15, ZBTB16, HOXC9, KAT6A, BMPER, CDX4, FGFR3, BMAL1, PCSK5,
HOXA10, FAT4, HOXA6, CDX2, WNT3A, CACNA1S, ZMPSTE24, FGFR1, HOXC8, PHC2, TBXT, SF3B1, DNM3OS, NRARP, HOXC6, KAT2A, TSHZ1, HOXC10
